calvarial doughnut lesions with bone fragility
Rattus norvegicus, Rat Genome Database disease ontology annotations

An osteochondrodysplasia that is characterized by low bone mineral density, multiple spinal and peripheral fractures beginning in childhood, and sclerotic doughnut-shaped lesions in the cranial bones.

Identifier: DOID:0080721
Synonyms: calvarial doughnut lesions-bone fragility syndrome; calvarial doughnut lesions with bone fragility with or without spondylometaphyseal dysplasia; CDL; familial doughnut lesions of skull
Parent terms: is a osteochondrodysplasia
Evidence codes: ISO sequence orthology

Genes annotated directly (1):
- Sgms2 (sphingomyelin synthase 2): ISO from OMIM
